# localized scleroderma

Organism: Danio rerio
Source: Alliance of Genome Resources disease annotations
Evidence codes: IEA electronic annotation

A term used to describe a variety of localized asymmetrical SKIN thickening that is similar to those of SYSTEMIC SCLERODERMA but without the disease features in the multiple internal organs and BLOOD VESSELS. Lesions may be characterized as patches or plaques (morphea), bands (linear), or nodules.

Associated genes (6):
- tgfb1b (transforming growth factor, beta 1b): marker via orthology, IEA based on TGFB1 (Hsa)
- tgfb1a (transforming growth factor, beta 1a): marker via orthology, IEA based on TGFB1 (Hsa)
- hgfa (hepatocyte growth factor a): implicated via orthology, IEA based on HGF (Hsa)
- icam3 (intercellular adhesion molecule 3): marker via orthology, IEA based on ICAM1 (Hsa)
- hgfb (hepatocyte growth factor b): implicated via orthology, IEA based on HGF (Hsa)
- il13 (interleukin 13): marker via orthology, IEA based on IL13 (Hsa)

Further genes annotated to more specific terms (1):
stat4

Identifier: DOID:8472
Synonyms: circumscribed or localised scleroderma; circumscribed or localized scleroderma; Circumscribed Scleroderma; Frontal Linear Scleroderma en Coup de Sabre; Linear Scleroderma; localised morphea
Parent terms: is a skin disease; is a scleroderma
Child terms with annotated genes: disabling pansclerotic morphea (1)
